Gene list: PMC3001303__F1
Species: Homo sapiens
Database: Harmonizome dataset PFOCR Pathway Figure Associations 2023
Description: mTOR signalling pathway (Pathway Figure Optical Character Recognition, )
Study: PMC3001303
Link: https://pfocr.wikipathways.org/figures/PMC3001303__F1.html
Set type: pathway

Genes (7):
- TSC2 (TSC complex subunit 2)
- MLST8 (MTOR associated protein MLST8)
- PTEN (phosphatase and tensin homolog)
- RHEB (Ras homolog, mTORC1 binding)
- RICTOR (RPTOR independent companion of MTOR complex 2)
- IRS1 (insulin receptor substrate 1)
- MTOR (mechanistic target of rapamycin kinase)
